# scolopidial dendritic cap cell

Organism: Drosophila melanogaster
Source: Alliance of Genome Resources curated wild-type expression

Elongate cell that is part of a scolopidium. It is located at the distal end of the scolopidial dendrite, encompassing it. A conical deposit of electron opaque material fills the cap cell at its proximal end and connects the scolopale to the endoskeleton. Hemidesmosomes and septate junctions connect the scolopale cell to the cap cell.

Genes expressed here (18):
- CAP (CAP): (third instar larval stage, immunohistochemistry) PMID:23293294
- Dg (Dystroglycan): (embryonic stage 17, immunohistochemistry) PMID:18820475
- fog (folded gastrulation): (embryonic stage 17, RNA in situ) PMID:17560973; (embryonic stage 16, immunohistochemistry) PMID:17560973; 2 more
- nompA (no mechanoreceptor potential A): (pupal stage P6, in situ reporter) PMID:18461180; (pupal stage P5, in situ reporter) PMID:18461180; 3 more
- pinta (prolonged depolarization afterpotential (PDA) is not apparent): (third instar larval stage, in situ reporter) PMID:31447373
- pyx (pyrexia): (adult stage, in situ reporter) PMID:19666538
- corn (cornetto): (embryonic stage 13, immunohistochemistry) PMID:11707517; (embryonic stage 12, immunohistochemistry) PMID:11707517
- Cont (Contactin): (embryonic stage 16, immunohistochemistry) PMID:16554482
- atk (artichoke): (embryonic stage 16, immunohistochemistry) PMID:24496014; (embryonic stage 17, immunohistochemistry) PMID:24496014; 1 more
- Ndg (Nidogen): (embryonic stage 16, RNA in situ) PMID:30567930
- alphaTub85E (alpha-Tubulin at 85E): (embryonic stage 15, immunohistochemistry) PMID:15296720; (embryonic stage 13, immunohistochemistry) PMID:15296720; 10 more
- pain (painless): (embryonic stage 15, immunohistochemistry) PMID:15296748; (embryonic stage 14, immunohistochemistry) PMID:15296748; 2 more
- Nrx-IV (Neurexin IV): (embryonic stage 16, immunohistochemistry) PMID:16554482
- esg (escargot): (embryonic stage 16, in situ reporter) PMID:28305845; (embryonic stage 17, in situ reporter) PMID:28305845; 3 more
- Nrg (Neuroglian): (embryonic stage 16, immunohistochemistry) PMID:16554482
- tx (taxi): (second instar larval stage, in situ reporter) PMID:26794680; (embryonic stage 17, in situ reporter) PMID:26794680
- betaTub60D (beta-Tubulin at 60D): (third instar larval stage, in situ reporter) PMID:31447373; (embryonic stage 17, immunohistochemistry) PMID:11333234
- Ilk (Integrin linked kinase): (third instar larval stage, in situ reporter) PMID:26794680

Identifier: FBbt:00005218
Synonyms: scolopidial attachment cell
Parent terms: is a dendritic cap cell; part of scolopidium
Child terms with annotated genes: lch5 scolopidial dendritic cap cell (2); femoral chordotonal organ cap cell (1)
